Organism: Candidozyma auris
Source: Gene Ontology annotations
Aspect: biological process
Evidence codes: IEA electronic annotation

Genes annotated directly (1):
- B9J08_004658: acts upstream of or within, IEA

GO term: negative regulation of mitochondrial fusion
Any process that decreases the frequency, rate or extent of merging of two or more mitochondria within a cell to form a single compartment.
Identifier: GO:0010637
Parent terms: is a regulation of mitochondrial fusion; is a negative regulation of organelle organization; is a negative regulation of developmental process
Regulates: negatively regulates mitochondrial fusion
